Disease: visceral heterotaxy 10
Species: Drosophila melanogaster
Database: Alliance of Genome Resources disease annotations
Description: A visceral heterotaxy that is characterized by a failure to generate normal left-right visceral asymmetry during embryogenesis, which can result in heterotaxy syndrome or situs inversus totalis and that has material basis in homozygous mutation in the CFAP52 gene on chromosome 17p13.
Identifier: DOID:0051024
Synonyms: autosomal visceral heterotaxy 10 with male infertility; HTX10; Visceral Heterotaxy 10, Autosomal
Parent terms: is a autosomal recessive disease; is a male infertility; is a Visceroatrial Heterotaxy, Autosomal Recessive
Evidence codes: IEA electronic annotation

Associated genes (1):
- CG10064 (uncharacterized protein): implicated via orthology, IEA based on CFAP52 (Hsa)
